Organism: Drosophila melanogaster
Source: FlyEnrichr library GO Biological Process GeneRIF
Set type: genes linked to the term through PubMed papers that mention both

Genes (11):
Mer mud sds22 chb asun 192347 hyd nesd mtsh Cog7 cindr

Gene set: male meiosis cytokinesis (GO:0007112)
